# positive regulation of blood vessel endothelial cell migration

Organism: Rattus norvegicus
Source: Gene Ontology annotations
Aspect: biological process
Evidence codes: IBA biological aspect of ancestor; IEA electronic annotation; IGI genetic interaction; IMP mutant phenotype; ISO sequence orthology; ISS sequence or structural similarity

Any process that activates or increases the frequency, rate or extent of the migration of the endothelial cells of blood vessels.

Genes annotated directly (12):
- Vegfc (vascular endothelial growth factor C): involved in, IMP PMID:12706123
- Pdgfb (platelet derived growth factor subunit B): involved in, ISS; ISO
- Igf2 (insulin-like growth factor 2): involved in, IGI with RNAcentral:URS00004DE9D7_10116 (occurs in myocardium; results in movement of microvascular endothelial cell) PMID:28735866
- Alox12 (arachidonate 12-lipoxygenase, 12S type): involved in, IMP PMID:10733500
- Amotl1 (angiomotin-like 1): acts upstream of or within, ISO
- Akt1 (AKT serine/threonine kinase 1): involved in, IBA; ISO
- Tgfb1 (transforming growth factor, beta 1): involved in, ISS; IEA; ISO
- Akt2 (AKT serine/threonine kinase 2): involved in, IBA
- Akt3 (AKT serine/threonine kinase 3): involved in, IBA; ISO
- Igf1 (insulin-like growth factor 1): involved in, IGI with RNAcentral:URS000024463E_10116 (occurs in myocardium; occurs in microvascular endothelial cell) PMID:28315330
- Fgf2 (fibroblast growth factor 2): involved in, ISS; IEA; ISO
- Nfe2l2 (NFE2 like bZIP transcription factor 2): involved in, IMP PMID:23904790

Genes annotated directly: involved in, IEA; ISO (10):
Angpt4 Atp5f1a Cd40 Gata2 Map2k3 Prkca Prkd1 Prkd2 Sp1 Thbs1

Genes annotated directly: involved in, ISO (31):
Adam17, Amot, Angpt1, Atp5f1b, Ets1, Fgf18, Fgfr1, Gab1, Hif1a, Hmgb1, Hspb1, Kdr, Mir126a, Mir135b, Mir143, Mir200a, Mir210, Mir221, Mir30a, Mir31, Mir342, Mir499a, Nos3, P2rx4, Pdpk1,
Plcg1, Plg, Sirt1, Stat5a, Tmsb4x, Vegfa

Shown not to apply (1):
- Mapk14 (mitogen activated protein kinase 14): involved in, ISO

Further genes annotated to more specific terms (34):
Pik3c2a, Anxa1, Srpx2, Foxc2, Mir10a, Mir296, Grem1, Hmox1, Mir126b, Mir27a, Mir101a, Hdac9, Jcad, Mirlet7f2, Mir132, Mir150, Plk2, Ptgs2, Cib1, Nrp1, Hdac7, Rhoj, Mir146a, Nus1, Abl1,
Mir27b, Fgfbp1, Mir10b, Mir487b, Mir101-2, Tgfbr3, Mir23a, Mirlet7f-1os, Mirlet7f-1

Identifier: GO:0043536
Synonyms: up regulation of blood vessel endothelial cell migration; up-regulation of blood vessel endothelial cell migration; upregulation of blood vessel endothelial cell migration
Parent terms: is a positive regulation of endothelial cell migration; is a regulation of blood vessel endothelial cell migration
Regulates: positively regulates blood vessel endothelial cell migration
Child terms with annotated genes: positive regulation of cell migration involved in sprouting angiogenesis (41)
